Organism: Homo sapiens
Source: Harmonizome dataset Sanger Dependency Map Cancer Cell Line Proteomics
Set type: cell line
Association: gene-cell line associations by differential expression of genes across cell lines
Measurement: protein expression by mass spectrometry

Higher abundance (97):
PPP2R5A SCIN BRCC3 PLXDC2 LANCL2 CDCA2 KRT13 DAG1 CTR9 CREG1 CEP250 OR52N2 CTSB NUP62 MIA3 SPATS2 NUCB2 CEL SUMF1 RBX1 SCUBE1 SNCG PDS5A SEZ6L2 LSM8
BACC1 PRDX5 ADIRF AQR LHPP LSM3 RAD23B HOXB1 UQCRH AAGAB NRGN TMEM59 SLC25A20 LOC105375357 COX6B1 NUP214 S100A11 CRABP2 TPR NDUFAB1 HDAC1 TAX1BP3 SFN FAM193B SDC1
LAMC1 PCDH1 PPHLN1 MPHOSPH8 GOLGA2 MED9 DCAF6 SNRPC NENF PIKFYVE PPP1R13L SUMO1 STK3 ETHE1 C1orf174 COMT FILIP1L PTK2 S100A8 MALT1 GM2A COA7 A2M C11orf58 ERMP1
LOC105374084 NLRP1 EFCAB14 SKP1 ANKRD40 SUGT1 KRT38 TOMM6 CBX3 PROSER2 LAMA5 PPIC SCOC HIP1R ERGIC2 CNOT12 RAB9A GOLGA1 GOLGA4 TIMM8B TIMM13 ZC3H11A

Lower abundance (98):
- SHMT2 (serine hydroxymethyltransferase 2)
- GNG5 (G protein subunit gamma 5)
- EXOSC9 (exosome component 9)
- IL17RA (interleukin 17 receptor A)
- USP7 (ubiquitin specific peptidase 7)
- ARID1B (AT-rich interaction domain 1B)
- CHCHD7 (coiled-coil-helix-coiled-coil-helix domain containing 7)
- SLC16A3 (solute carrier family 16 member 3)
- GALE (UDP-galactose-4-epimerase)
- PRKCI (protein kinase C iota)
- AP1M1 (adaptor related protein complex 1 subunit mu 1)
- KCP (kielin cysteine rich BMP regulator)
- ASF1B (anti-silencing function 1B histone chaperone)
- DAB2IP (DAB2 interacting protein)
- CDK5R2 (cyclin dependent kinase 5 regulatory subunit 2)
- FBXL20 (F-box and leucine rich repeat protein 20)
- EIF2B1 (eukaryotic translation initiation factor 2B subunit alpha)
- RDH11 (retinol dehydrogenase 11)
- ADGRE5 (adhesion G protein-coupled receptor E5)
- LOC101927523
- CLTCL1 (clathrin heavy chain like 1)
- RNF14 (ring finger protein 14)
- SF3B3 (splicing factor 3b subunit 3)
- ARHGEF16 (Rho guanine nucleotide exchange factor 16)
- QRSL1 (glutaminyl-tRNA amidotransferase subunit QRSL1)
- MRPS7 (mitochondrial ribosomal protein S7)
- DDX27 (DEAD-box helicase 27)
- SPAG1 (sperm associated antigen 1)
- OLFM4 (olfactomedin 4)
- DCP2 (decapping mRNA 2)
- PRPF6 (pre-mRNA processing factor 6)
- NFRKB (nuclear factor related to kappaB binding protein)
- ARID1A (AT-rich interaction domain 1A)
- TRIO (trio Rho guanine nucleotide exchange factor)
- EIF3C (eukaryotic translation initiation factor 3 subunit C)
- XPO5 (exportin 5)
- C2CD2L (C2CD2 like)
- RPL27 (ribosomal protein L27)
- SNX22 (sorting nexin 22)
- OVCA2 (OVCA2 serine hydrolase domain containing)
- SIX4 (SIX homeobox 4)
- SLC30A9 (solute carrier family 30 member 9)
- RASA1 (RAS p21 protein activator 1)
- NOP9 (NOP9 nucleolar protein)
- ASPM (assembly factor for spindle microtubules)
- SNRPD1 (small nuclear ribonucleoprotein D1 polypeptide)
- SRGAP2 (SLIT-ROBO Rho GTPase activating protein 2)
- PALLD (palladin, cytoskeletal associated protein)
- FCHSD2 (FCH and double SH3 domains 2)
- ATP6V0A2 (ATPase H+ transporting V0 subunit a2)
- PLK1 (polo like kinase 1)
- NPR2 (natriuretic peptide receptor 2)
- ELAVL1 (ELAV like RNA binding protein 1)
- EXT2 (exostosin glycosyltransferase 2)
- ELOVL1 (ELOVL fatty acid elongase 1)
- DDB1 (damage specific DNA binding protein 1)
- BLM (BLM RecQ like helicase)
- SYNRG (synergin gamma)
- MYO5A (myosin VA)
- L3HYPDH (trans-L-3-hydroxyproline dehydratase)
- CD63 (CD63 molecule)
- RBBP5 (RB binding protein 5, histone lysine methyltransferase complex subunit)
- SURF2 (surfeit 2)
- ACSL4 (acyl-CoA synthetase long chain family member 4)
- TRA2B (transformer 2 beta homolog)
- GCAT (glycine C-acetyltransferase)
- ZNF292 (zinc finger protein 292)
- PRPF39 (pre-mRNA processing factor 39)
- VKORC1L1 (vitamin K epoxide reductase complex subunit 1L1)
- KATNA1 (katanin catalytic subunit A1)
- NSD1 (nuclear receptor binding SET domain protein 1)
- PFKM (phosphofructokinase, muscle)
- APOOL (apolipoprotein O like)
- PRR12 (proline rich 12)
- PYGL (glycogen phosphorylase L)
- NCBP1 (nuclear cap binding protein subunit 1)
- FUCA1 (alpha-L-fucosidase 1)
- BLOC1S4 (biogenesis of lysosomal organelles complex 1 subunit 4)
- METTL2B (methyltransferase 2B, tRNA N3-cytidine)
- PARG (poly(ADP-ribose) glycohydrolase)
- VCAN (versican)
- PLGRKT (plasminogen receptor with a C-terminal lysine)
- DHX15 (DEAH-box helicase 15)
- POLR3A (RNA polymerase III subunit A)
- LOC105371637 (uncharacterized LOC105371637)
- MTOR (mechanistic target of rapamycin kinase)
- TCP11L1 (t-complex 11 like 1)
- GNB1 (G protein subunit beta 1)
- GMPR2 (guanosine monophosphate reductase 2)
- ZNF579 (zinc finger protein 579)
- LSS (lanosterol synthase)
- MRPS10 (mitochondrial ribosomal protein S10)
- USP11 (ubiquitin specific peptidase 11)
- KRT73 (keratin 73)
- TMEM115 (transmembrane protein 115)
- CANT1 (calcium activated nucleotidase 1)
- ALDH1L2 (aldehyde dehydrogenase 1 family member L2)
- RAB39A (RAB39A, member RAS oncogene family)

Gene list: RL95-2
cell line derived from Endometrial Carcinoma Tumour (Cell Model Passports, SIDM01088)
Link: https://cellmodelpassports.sanger.ac.uk/passports/SIDM01088
